Organism: Mus musculus
Source: miEAA, MNDR precursor

microRNAs (3):
mmu-mir-29a, mmu-mir-183, mmu-mir-34a

microRNA set: Presbycusis
